Organism: Xenopus tropicalis
Source: Xenbase phenotype annotations

Genes whose perturbation gives this phenotype (2):
- fsaf1 (40S small subunit processome assembly factor 1): morpholino injection PMID:17112317
- ubn2 (ubinuclein 2): morpholino injection PMID:17112317

Phenotype: decreased size of the trunk
An abnormal reduction in the size of the trunk.
Identifier: XPO:0103368
Synonyms: abnormally small trunk
